GO term: spore germination
Species: Dictyostelium discoideum
Database: Gene Ontology annotations
Description: The physiological and developmental changes that occur in a spore following release from dormancy up to the earliest signs of growth (e.g. emergence from a spore wall).
Identifier: GO:0009847
Parent terms: is a cellular developmental process
Aspect: biological process
Evidence codes: IEP expression pattern; IMP mutant phenotype

Genes annotated directly (12):
- ppk1 (poly P kinase): acts upstream of or within, IMP PMID:26755590
- myoI (class VII unconventional myosin): acts upstream of or within, IMP PMID:15470238
- dhkC (HisK family protein kinase): acts upstream of or within, IMP PMID:9808785
- gmd (GDP-mannose 4,6-dehydratase): acts upstream of, IMP PMID:2471657
- celB (cellulase 270-11): acts upstream of or within, IEP PMID:9334183
- abpD (actin binding protein D): acts upstream of or within, IMP PMID:10704840
- hipA (ENTH domain-containing protein): acts upstream of or within, IMP PMID:17971415
- gerA (germination protein p109): acts upstream of or within, IEP PMID:2926809
- gerB (germination protein p109): acts upstream of or within, IEP PMID:2926809
- grpA (golgi reassembly stacking protein): acts upstream of or within, IMP PMID:17655921
- gerC (germination protein p109): acts upstream of or within, IEP PMID:2926809
- celA (cellulase 270-6): acts upstream of or within, IEP PMID:1869562
